Organism: Xenopus tropicalis
Source: Gene Ontology annotations
Aspect: biological process
Evidence codes: IBA biological aspect of ancestor

Genes annotated directly (3):
- csrp3 (cysteine and glycine rich protein 3): involved in, IBA
- csrp2 (cysteine and glycine rich protein 2): involved in, IBA
- csrp1 (cysteine and glycine rich protein 1): involved in, IBA

Further genes annotated to more specific terms (45):
megf10, alpk3, sgcz, prmt1, foxf1, msc, LOC105948415, mylk2, myl7, tcap, mybpc3, dmd.3, obscn, popdc3, actn1, tcf21, nebl, speg, sgcg, mybph, popdc1, mstn, pgm5, sgcd, mstn.2,
ttn, myorg, mylk3, dipk2a, popdc2, myl11, myf6, myod1, selenon, klhl40, nrg1, myog, gata5, ctnnd1, nrap, myf5, foxp2, myocd, hmcn1, fhod3

GO term: muscle tissue development
The progression of muscle tissue over time, from its initial formation to its mature state. Muscle tissue is a contractile tissue made up of actin and myosin fibers.
Identifier: GO:0060537
Parent terms: is a tissue development; is a animal gross anatomical part developmental process
Child terms with annotated genes: striated muscle tissue development (44); smooth muscle tissue development (2)
